# Macroautophagy Decline

Organism: Homo sapiens
Source: Enrichr library Elsevier Pathway Collection
Set type: genes taking part in a curated pathway
Resource: http://www.transgene.ru/disease-pathways/

Genes (23):
- AMBRA1 (autophagy and beclin 1 regulator 1)
- ATG101 (autophagy related 101)
- ATG12 (autophagy related 12)
- ATG13 (autophagy related 13)
- ATG14 (autophagy related 14)
- ATG16L1 (autophagy related 16 like 1)
- ATG5 (autophagy related 5)
- ATG7 (autophagy related 7)
- BCL2 (BCL2 apoptosis regulator)
- BECN1 (beclin 1)
- DAPK1 (death associated protein kinase 1)
- HMGB1 (high mobility group box 1)
- HMOX1 (heme oxygenase 1)
- MAP1LC3B (microtubule associated protein 1 light chain 3 beta)
- PIK3C3 (phosphatidylinositol 3-kinase catalytic subunit type 3)
- PIK3R4 (phosphoinositide-3-kinase regulatory subunit 4)
- RB1CC1 (RB1 inducible coiled-coil 1)
- RUBCN (rubicon autophagy regulator)
- SH3GLB1 (SH3 domain containing GRB2 like, endophilin B1)
- ULK1 (unc-51 like autophagy activating kinase 1)
- ULK2 (unc-51 like autophagy activating kinase 2)
- UVRAG (UV radiation resistance associated)
- WIPI1 (WD repeat domain, phosphoinositide interacting 1)
